Perichondrium cell, Perichondrium
Mus musculus, CellMarker 2.0

Papers: Unblending of Transcriptional Condensates in Human Repeat Expansion Disease. Cell 2020 (PMID 32386547)
Tissue: Perichondrium
Condition: normal

Marker genes (3):
- Col1a1 (collagen, type I, alpha 1): experiment (PMID 32386547)
- Crabp1 (cellular retinoic acid binding protein I): experiment (PMID 32386547)
- Hoxa11 (homeobox A11): experiment (PMID 32386547)
